Organism: Homo sapiens
Source: Harmonizome dataset COMPARTMENTS Text-mining Protein Localization Evidence Scores
Set type: cellular component
Association: protein-cellular component associations from automated text-mining of biomedical literature
Measurement: association by text-mining

Genes (86):
- TINF2 (TERF1 interacting nuclear factor 2)
- TERF1 (telomeric repeat binding factor 1)
- POT1 (protection of telomeres 1)
- CTC1 (CST telomere replication complex component 1)
- TERF2 (telomeric repeat binding factor 2)
- NOP10 (NOP10 ribonucleoprotein)
- TERT (telomerase reverse transcriptase)
- DKC1 (dyskerin pseudouridine synthase 1)
- ATM (ATM serine/threonine kinase)
- NHP2 (NHP2 ribonucleoprotein)
- TNKS (tankyrase)
- ACD (ACD shelterin complex subunit and telomerase recruitment factor)
- USB1 (U6 snRNA biogenesis phosphodiesterase 1)
- RTEL1 (regulator of telomere elongation helicase 1)
- MRE11 (MRE11 double strand break repair nuclease)
- TP53BP1 (tumor protein p53 binding protein 1)
- C9orf78 (chromosome 9 open reading frame 78)
- RAD50 (RAD50 double strand break repair protein)
- ZNF827 (zinc finger protein 827)
- MTRF1 (mitochondrial translation release factor 1)
- EXO1 (exonuclease 1)
- XRCC6 (X-ray repair cross complementing 6)
- ZSCAN4 (zinc finger and SCAN domain containing 4)
- H2AX (H2A.X variant histone)
- PINX1 (PIN2 (TERF1) interacting telomerase inhibitor 1)
- CGGBP1 (CGG triplet repeat binding protein 1)
- TERF2IP (TERF2 interacting protein)
- TRIP6 (thyroid hormone receptor interactor 6)
- STAG1 (STAG1 cohesin complex component)
- SLX4 (SLX4 structure-specific endonuclease subunit)
- CHEK1 (checkpoint kinase 1)
- ATR (ATR checkpoint kinase)
- HMBOX1 (homeobox containing 1)
- RECQL4 (RecQ like helicase 4)
- RLIM (ring finger protein, LIM domain interacting)
- NBN (nibrin)
- GNL3 (G protein nucleolar 3)
- LPP (LIM domain containing preferred translocation partner in lipoma)
- ZC3H12D (zinc finger CCCH-type containing 12D)
- SMG6 (SMG6 nonsense mediated mRNA decay factor)
- GNL3L (G protein nucleolar 3 like)
- USP22 (ubiquitin specific peptidase 22)
- DDX39A (DExD-box helicase 39A)
- LRWD1 (leucine rich repeats and WD repeat domain containing 1)
- STN1 (STN1 subunit of CST complex)
- TP53 (tumor protein p53)
- FRMD6 (FERM domain containing 6)
- PRKDC (protein kinase, DNA-activated, catalytic subunit)
- TNKS2 (tankyrase 2)
- TPSG1 (tryptase gamma 1)
- IGH (immunoglobulin heavy locus)
- SMN1 (survival of motor neuron 1, telomeric)
- RAD54B (RAD54 homolog B)
- COPS2 (COP9 signalosome subunit 2)
- MRI1 (methylthioribose-1-phosphate isomerase 1)
- PRKN (parkin RBR E3 ubiquitin protein ligase)
- BOLL (boule RNA binding protein)
- SIAH2 (siah E3 ubiquitin protein ligase 2)
- SMG1 (SMG1 nonsense mediated mRNA decay associated PI3K related kinase)
- SNW1 (SNW domain containing 1)
- RECQL (RecQ like helicase)
- SMN2 (survival of motor neuron 2, centromeric)
- WRN (WRN RecQ like helicase)
- HNRNPA1 (heterogeneous nuclear ribonucleoprotein A1)
- LIG4 (DNA ligase 4)
- BRIP1 (BRCA1 interacting DNA helicase 1)
- RNF168 (ring finger protein 168)
- USP7 (ubiquitin specific peptidase 7)
- TFR2 (transferrin receptor 2)
- PIF1 (PIF1 5'-to-3' DNA helicase)
- UBR5 (ubiquitin protein ligase E3 component n-recognin 5)
- CPSF3 (cleavage and polyadenylation specific factor 3)
- MCM6 (minichromosome maintenance complex component 6)
- TIMELESS (timeless circadian regulator)
- SIAH1 (siah E3 ubiquitin protein ligase 1)
- BRCA1 (BRCA1 DNA repair associated)
- UPF1 (UPF1 RNA helicase and ATPase)
- MYB (MYB proto-oncogene, transcription factor)
- TPP1 (tripeptidyl peptidase 1)
- RAD17 (RAD17 checkpoint clamp loader component)
- ATRIP (ATR interacting protein)
- SUN1 (Sad1 and UNC84 domain containing 1)
- PARP1 (poly(ADP-ribose) polymerase 1)
- DNA2 (DNA replication helicase/nuclease 2)
- RPA2 (replication protein A2)
- CDK1 (cyclin dependent kinase 1)

Gene set: nuclear telomere cap complex
A complex of DNA and protein located at the end of a linear chromosome in the nucleus that protects and stabilizes a linear chromosome. (Gene Ontology, GO_0000783)
